# Luteal cells

Organism: Mus musculus
Source: PanglaoDB
Organ: Reproductive
Germ layer: Mesoderm

Canonical markers (3):
Prlr Akt1 Lhcgr

Other markers (25):
Gamt Bcat1 Aif1l Plin5 Tmem86a Rora Dynlt1a Gapdh Epdr1 Pmpcb Hsd3b1 Me1 Sfrp4 Cited4 Bhmt Slc16a2 Adamts1 Dhcr7 Pgam1 Sdc1 Avpi1 Ephx2 Fkbp5 Chka Cyp11a1
